Phenotype: Bronchogenic cyst
Species: Homo sapiens
Database: Human Phenotype Ontology gene annotations
Description: A rare congenital cystic lesion of the lungs in the mediastinum.
Identifier: HP:0100730
Parent terms: is a Pulmonary cyst

Genes with this phenotype in their diseases (2):
- AKT1 (AKT serine/threonine kinase 1): Proteus syndrome (ORPHA:744, frequent)
- PTEN (phosphatase and tensin homolog): Proteus-like syndrome (ORPHA:2969, occasional)
